# tRNA pseudouridine(38-40) synthase activity

Organism: Bos taurus
Source: Gene Ontology annotations
Aspect: molecular function
Evidence codes: IEA electronic annotation

Catalysis of the reaction: uridine(38/39/40) in tRNA = pseudouridine(38/39/40) in tRNA. Modifies uridine(38), uridine(39) and/or uridine(40) in tRNA.

Genes annotated directly (2):
- PUS1 (pseudouridine synthase 1): enables, IEA
- PUSL1 (pseudouridine synthase like 1): enables, IEA

Identifier: GO:0160147
Synonyms: PSUI activity; tRNA pseudouridylate synthase
Parent terms: is a tRNA pseudouridine synthase activity
